# Ehlers-Danlos syndrome

Organism: Mus musculus
Source: Rat Genome Database disease ontology annotations
Evidence codes: IAGP association of genotype and phenotype; IMP mutant phenotype; ISO sequence orthology

A collagen disease that is characterized by extremely flexible joints, elastic skin, and excessive bruising caused by a heritable defect in collagen synthesis, which leads to marked healing difficulties. EDS has five cardinal signs, which may be present to some degree in all of the subtypes. These five cardinal signs are skin fragility, blood vessel fragility, skin hyperelasticity, joint hypermobility, and characteristic subcutaneous nodules.

Genes annotated directly (26):
- Adamts2 (ADAM metallopeptidase with thrombospondin type 1 motif 2): ISO from ClinVar PMID:22863189 | susceptibility, ISO PMID:10417273
- Atp7a (ATPase, copper transporting, alpha polypeptide): ISO from ClinVar PMID:10570920
- B4galt7 (beta-1,4-galactosyltransferase 7): ISO from ClinVar PMID:25741868 | susceptibility, ISO PMID:10473568
- C1rb (complement component 1, r subcomponent B): ISO from ClinVar
- Chst14 (carbohydrate sulfotransferase 14): ISO from ClinVar PMID:25741868
- Col12a1 (collagen, type XII, alpha 1): ISO from ClinVar PMID:28492532
- Col1a1 (collagen, type I, alpha 1): IAGP from MouseDO; IAGP PMID:24443344; ISO from ClinVar PMID:10739762
- Col1a2 (collagen, type I, alpha 2): ISO from ClinVar PMID:11288717; ISO PMID:15077201
- Col3a1 (collagen, type III, alpha 1): IAGP PMID:21071432; ISO from CTD; ISO PMID:10706896; 3 more
- Col5a1 (collagen, type V, alpha 1): ISO from ClinVar PMID:10777716; ISO PMID:10777716; ISO PMID:11278977; 1 more
- Col5a2 (collagen, type V, alpha 2): ISO from ClinVar PMID:11940702; ISO PMID:9425231
- Dcn (decorin): IAGP from MouseDO
- Dse (dermatan sulfate epimerase): ISO from ClinVar PMID:25741868
- Fbn2 (fibrillin 2): ISO from ClinVar PMID:16835936
- Flna (filamin, alpha): ISO from ClinVar PMID:25741868
- Lox (lysyl oxidase): ISO PMID:8638917
- Plod1 (procollagen-lysine, 2-oxoglutarate 5-dioxygenase 1): IAGP from MouseDO; ISO from ClinVar PMID:10874315
- Prdm5 (PR domain containing 5): ISO from ClinVar PMID:25741868
- Slc39a13 (solute carrier family 39 (metal ion transporter), member 13): IMP PMID:18985159; ISO from CTD PMID:18985159; ISO PMID:18985159; 1 more
- Smad3 (SMAD family member 3): ISO from ClinVar PMID:24033266
- Tgfb1 (transforming growth factor, beta 1): ISO PMID:24399159
- Tgfb2 (transforming growth factor, beta 2): ISO from ClinVar PMID:25741868
- Tgfbr1 (transforming growth factor, beta receptor I): ISO from ClinVar PMID:24033266
- Tgfbr2 (transforming growth factor, beta receptor II): ISO from ClinVar PMID:16791849
- Tnxb (tenascin XB): ISO from ClinVar PMID:23620400
- Zfp469 (zinc finger protein 469): ISO from ClinVar PMID:23642083

Further genes annotated to more specific terms (20):
Fkbp14, Ntng2, Med12, Pex10, Mfn2, Spaca9, Lcn9, Thsd7b, Aebp1, Lum, Dnajb6, B3galt6, Myh11, Adamts13, Vps13d, Thbs2, C1s1, Slc2a10, Ttf1, Nop10

Identifier: DOID:13359
Synonyms: cutis elastica; cutis hyperelastica; Ehlers Danlos Disease; elastic skin
Parent terms: is a syndrome; is a vascular hemostatic disease; is a collagen disease; is a Skin Abnormalities; is a Genetic Skin Diseases
Child terms with annotated genes: Ehlers-Danlos syndrome spondylodysplastic type 2 (3); Ehlers-Danlos syndrome classic type 2 (5); Ehlers-Danlos syndrome cardiac valvular type (2); Ehlers-Danlos syndrome classic-like 1 (1); Ehlers-Danlos syndrome classic-like 2 (1); Ehlers-Danlos syndrome kyphoscoliotic type 1 (3); Ehlers-Danlos syndrome kyphoscoliotic type 2 (1); Ehlers-Danlos syndrome musculocontractural type 1 (1); Ehlers-Danlos syndrome musculocontractural type 2 (1); Ehlers-Danlos syndrome spondylodysplastic type 1 (2); Ehlers-Danlos syndrome spondylodysplastic type 3 (2); Ehlers-Danlos syndrome periodontal type 1 (1); Ehlers-Danlos syndrome periodontal type 2 (2); occipital horn syndrome (1); X-linked cardiac valvular dysplasia (1); Ehlers-Danlos syndrome classic type 1 (19); Ehlers-Danlos syndrome hypermobility type (2); Ehlers-Danlos Syndrome Type 4 (1); Ehlers-Danlos syndrome classic-like 3 (1); Ehlers-Danlos Syndrome Type 7 (5); Brittle Cornea Syndrome (2); Combined Osteogenesis Imperfecta and Ehlers-Danlos Syndrome (2)
